Relations of Homo sapiens CD27 in curated interaction databases, through Pathway Commons

CD27 interacts with ACTN2 (IntAct/BioGRID) [PMID 25910212]; ADCY9 (IntAct/BioGRID) [PMID 26186194, 28514442, 33961781]; ADGRE2 (BioGRID) [PMID 33961781]; ASPHD2 (BioGRID) [PMID 33961781]; ATP13A1 (BioGRID) [PMID 33961781]; ATP2A3 (BioGRID) [PMID 33961781]; ATP2B1 (BioGRID) [PMID 33961781]; ATP2B3 (IntAct/BioGRID) [PMID 26186194, 28514442, 33961781]; ATP5F1B (BioGRID) [PMID 33961781]; ATP5IF1 (BioGRID) [PMID 33961781]; ATP5MG (BioGRID) [PMID 33961781]; ATP5PB (BioGRID) [PMID 33961781]; ATP6V0C (BioGRID) [PMID 33961781]; BIRC2 (IntAct/BioGRID) [PMID 26186194, 28514442, 33961781]; C1GALT1 (IntAct/BioGRID) [PMID 26186194, 28514442, 33961781]; CD59 (IntAct/BioGRID) [PMID 26186194, 28514442]; CD70 (IntAct/BioGRID/HPRD) [PMID 8120384, 21917027, 26186194, 28514442, 33961781]; CIB1 (IntAct/BioGRID) [PMID 32296183]; CMTM6 (BioGRID) [PMID 33961781]; COQ8B (IntAct/BioGRID) [PMID 26186194, 28514442, 33961781]; CRELD1 (IntAct/BioGRID) [PMID 26186194, 28514442]; CTNNA2 (IntAct/BioGRID) [PMID 26186194, 28514442]; DAD1 (BioGRID) [PMID 33961781]; ELAVL1 (BioGRID) [PMID 19322201]; FAM20B (BioGRID) [PMID 33961781].
CD27 interacts with FAM234A (BioGRID) [PMID 33961781]; FAM241A (IntAct/BioGRID) [PMID 26186194, 28514442]; FBXO43 (BioGRID) [PMID 34645483]; FLVCR1 (BioGRID) [PMID 33961781]; GHITM (BioGRID) [PMID 33961781]; GNB2 (IntAct/BioGRID) [PMID 26186194, 28514442]; GOLGA5 (IntAct/BioGRID) [PMID 26186194, 28514442, 33961781]; HMOX2 (BioGRID) [PMID 33961781]; HNRNPH1 (BioGRID) [PMID 26760575]; HRAS (IntAct/BioGRID) [PMID 26186194, 28514442]; KDSR (BioGRID) [PMID 33961781]; LEMD3 (BioGRID) [PMID 33961781]; MAGT1 (BioGRID) [PMID 33961781]; MT-ATP8 (BioGRID) [PMID 33961781]; ODR4 (BioGRID) [PMID 33961781]; PROCR (BioGRID) [PMID 26186194]; SAAL1 (BioGRID) [PMID 26186194, 33961781]; SCAMP1 (IntAct/BioGRID) [PMID 26186194, 28514442, 33961781]; SCAMP3 (BioGRID) [PMID 33961781]; SEMG1 (IntAct/BioGRID) [PMID 26186194, 28514442, 33961781]; SEMG2 (IntAct/BioGRID) [PMID 26186194, 28514442, 33961781]; SIVA1 (IntAct/BioGRID/HPRD) [PMID 9177220, 16683188]; SLC19A2 (IntAct/BioGRID) [PMID 26186194, 28514442, 33961781]; SLC25A51 (IntAct/BioGRID) [PMID 26186194, 28514442, 33961781]; SLC30A7 (BioGRID) [PMID 33961781].
CD27 interacts with SLC38A1 (BioGRID) [PMID 33961781]; SLC38A5 (BioGRID) [PMID 33961781]; SLC39A6 (BioGRID) [PMID 33961781]; SLC7A1 (BioGRID) [PMID 33961781]; SORT1 (BioGRID) [PMID 33961781]; SPRED1 (IntAct) [PMID 32814053]; STT3B (BioGRID) [PMID 33961781]; SURF4 (BioGRID) [PMID 33961781]; TBRG4 (BioGRID) [PMID 33961781]; TCAF2 (IntAct/BioGRID) [PMID 26186194, 28514442, 33961781]; TMEM205 (BioGRID) [PMID 33961781]; TMEM214 (BioGRID) [PMID 26186194]; TMEM67 (IntAct/BioGRID) [PMID 26186194, 28514442, 33961781]; TNFSF9 (BioGRID) [PMID 33961781]; TRAF1 (BioGRID) [PMID 9794406]; TRAF2 (IntAct/BioGRID/HPRD) [PMID 9582383, 9692890, 9794406, 26186194, 28514442, 33961781]; TRAF3 (BioGRID/HPRD) [PMID 9582383, 9794406]; TRAF5 (BioGRID/HPRD) [PMID 9582383]; TTYH3 (IntAct/BioGRID) [PMID 26186194, 28514442, 33961781]; UFSP2 (BioGRID) [PMID 33961781]; UHRF2 (IntAct/BioGRID) [PMID 21952639]; ZDHHC3 (BioGRID) [PMID 33961781].